Disease: Adams-Oliver syndrome 3
Species: Homo sapiens
Database: Rat Genome Database disease ontology annotations
Description: An Adams-Oliver syndrome that has material basis in heterozygous mutation in the RBPJ gene on chromosome 4p15.2.
Identifier: DOID:0061179
Synonyms: AOS3; RBPJ-related condition
Parent terms: is a autosomal dominant disease; is a Adams-Oliver syndrome
Evidence codes: IAGP association of genotype and phenotype

Genes annotated directly (1):
- RBPJ (recombination signal binding protein for immunoglobulin kappa J region): IAGP from ClinVar; IAGP from OMIM; IAGP from ClinVar PMID:25741868; 2 more
